# Neointimal Hyperplasia

Organism: Homo sapiens
Source: Harmonizome dataset DisGeNET Gene-Disease Associations
Set type: disease
Association: gene-disease associations curated from genetic association studies
Measurement: genetic association by data aggregation from genome-wide association and other genetic association studies

Genes (182):
ACCS, ACSS2, ACTB, ADIPOQ, AGT, AGTR1, AKT1, AKT1S1, ANGPT2, ANGPTL2, APOE, BMP2, BMP3, BSG, CALCA, CASP1, CAV1, CAVIN1, CCL2, CCN1, CCR2, CD36, CD59, CDK1, CDK4,
CDK9, CDKN1B, CETP, CHGA, CIB1, CKLF, CLU, CREG1, CTNNB1, CTSK, CTSL, CTSS, DAPK1, DAPK3, DBN1, DCN, DCTN6, DDX5, DOCK2, DYM, EFNB2, ELN, ENTPD8, EPHB4, EPO,
EZH2, F10, FHL2, FMOD, FOXO3, GABPA, GATA4, GATA6, GDNF, GIP, GJA1, HDAC2, HGF, HIF1A, HMGB1, HMGB2, HMOX1, IER3, IFI27, IFI35, IFNG, IL1B, IL6, IRF1, ISYNA1,
JAK3, KAT2B, KCNN4, KDM3A, KDM6B, KLF4, LEP, LGALS1, MAPK14, MAPK3, MAPK6, MARCKS, MBD2, MFAP4, MFN2, MMP14, MMP9, MMRN1, MSRA, MT-CO2, MYBPH, MYH11, MYO1E, MYO1F, NCF1,
NFAT5, NFE2L2, NFKB1, NOD2, NOS2, NOS3, NOXA1, NPPC, NR1H3, NR1I2, NR4A3, NRP1, NUCB2, PCNA, PDZK1, PEA15, PECAM1, PIK3CA, PIK3CB, PIK3CD, PIK3CG, PLA2G15, PLAU, PNPLA2, POLD1,
POLDIP2, PPARG, PRKAA1, PRKAA2, PRKAB1, PRKG1, PSMD9, PTCH1, PTEN, PTGER2, PTGS2, PTPN1, PTPRJ, RAD50, REN, REST, RNF10, S100A12, S100B, S1PR1, S1PR3, SARAF, SELE, SELP, SEMA3A,
SERP1, SERPINE1, SERPINF1, SETD2, SIRT1, SIRT3, SMAD3, SOS1, SPAG11A, SPAG11B, SPRY1, STAT3, STIM1, SUV39H1, TAGLN, TGFB1, TGM2, TICAM2, TMED7, TMED7-TICAM2, TNF, TNFRSF12A, TNFSF12, TNFSF12-TNFSF13, TP53,
TRPC1, TSPO, UCP2, VEGFA, VWF, XBP1, ZNRD2

Link: https://www.disgenet.org/browser/0/1/0/C4049446
